# Abnormal Renal Morphology

Organism: Homo sapiens
Source: Harmonizome dataset DisGeNET Gene-Disease Associations
Set type: disease
Association: gene-disease associations curated from genetic association studies
Measurement: genetic association by data aggregation from genome-wide association and other genetic association studies

Any structural anomaly of the kidney. (Human Phenotype Ontology, HP_0012210)

Genes (35):
LRP4, EYA1, HNF1B, CFTR, PBX1, BEST1, POR, ADGRG2, SIX1, PAH, SLC35A2, IRF6, PAX2, SMARCAL1, DMD, HDGF, FBN1, LHX1, POMC, PIGX, TFAP2B, FGFR2, PACS1, RAI1, MIP,
DGCR8, AFP, FLCN, DLK1, TGFB1, SLIT3, CEP19, PIGV, GLMN, GREB1L

Link: https://www.disgenet.org/browser/0/1/0/C4551596
